Disease: congenital muscular dystrophy-dystroglycanopathy type A13
Species: Rattus norvegicus
Database: Alliance of Genome Resources disease annotations
Description: A congenital muscular dystrophy-dystroglycanopathy type A that has material basis in homozygous or compound heterozygous mutation in B4GAT1 on 11q13.2.
Identifier: DOID:0111238
Synonyms: congenital muscular dystrophy-dystroglycanopathy with brain and eye anomalies type A13; MDDGA13; muscular dystrophy-dystroglycanopathy (congenital with brain and eye anomalies), Type A, 13; Walker-Warburg syndrome or muscle-eye-brain disease, B3GNT1-related; Walker-Warburg syndrome or muscle-eye-brain disease, B4GAT1-related; Walker-Warburg syndrome or muscle-eye-brain disease, B4GNT1-related
Parent terms: is a congenital muscular dystrophy-dystroglycanopathy type A
Evidence codes: IEA electronic annotation

Associated genes (1):
- B4gat1 (beta-1,4-glucuronyltransferase 1): implicated via orthology, IEA based on B4GAT1 (Hsa)
